autoimmune diseases; gastritis
Homo sapiens, Harmonizome dataset GAD Gene-Disease Associations

disease cluster belonging to disease group immune (Genetic Association Database)

Set type: disease
Association: gene-disease associations curated from genetic association studies
Measurement: genetic association by data aggregation from genome-wide association and other genetic association studies

Genes (29):
HLA-A, HLA-B, HLA-C, HLA-DQB1, HLA-DRB1, IFNG, IL10, IL12A, IL2, IL4, IL6, KIR2DL1, KIR2DL2, KIR2DL3, KIR2DL4, KIR2DL5A, KIR2DP1, KIR2DS1, KIR2DS2, KIR2DS3, KIR2DS4, KIR2DS5, KIR3DL1, KIR3DL2, KIR3DL3,
KIR3DP1, KIR3DS1, TGFB1, TNF
